Organism: Homo sapiens
Source: Rat Genome Database disease ontology annotations
Evidence codes: EXP inferred from experiment; IAGP association of genotype and phenotype; IEP expression pattern; ISO sequence orthology

Genes annotated directly (5):
- CCK (cholecystokinin): susceptibility, IAGP PMID:10235270
- CNR1 (cannabinoid receptor 1): IAGP PMID:11841893
- NGF (nerve growth factor): IEP PMID:17434673
- PTGS2 (prostaglandin-endoperoxide synthase 2): ISO PMID:16318954
- SLC6A3 (solute carrier family 6 member 3): EXP from CTD PMID:27219321

Disease: Alcohol Withdrawal Delirium
An acute organic mental disorder induced by cessation or reduction in chronic alcohol consumption. Clinical characteristics include CONFUSION; DELUSIONS; vivid HALLUCINATIONS; TREMOR; agitation; insomnia; and signs of autonomic hyperactivity (e.g., elevated blood pressure and heart rate, dilated pupils, and diaphoresis). This condition may occasionally be fatal. It was formerly called delirium tremens. (From Adams et al., Principles of Neurology, 6th ed, p1175)
Identifier: DOID:9001129
Synonyms: Alcohol Withdrawal Associated Autonomic Hyperactivity; Alcohol Withdrawal Hallucinosis; Alcohol Withdrawal Induced Delirium Tremens; Delirium Tremens
Parent terms: is a alcohol withdrawal syndrome; is a Alcohol-Induced Disorders, Nervous System
